Set: PMC8967035-pone.0262378.s009.xlsx-50 nM Ful down-T47D
Species: Homo sapiens
Database: Enrichr library Rummagene signatures
Study: PMC8967035
Set type: gene sets mined from supplementary tables of open-access papers
Resource: https://rummagene.com/

Labelled down (1569):
A4GALT ABCA1 ABCA12 ABCA2 ABCC12 ABCC3 ABCD1 ABCG1 ABHD11 ABTB2 ACER1 ACKR2 ACOT1 ACOT2 ACOT4 ACOT6 ACOX2 ACSL1 ACSL3 ACSM1 ACSS1 ACTA2 ACTL10 ACY1 ADAMTS15
ADAMTS7 ADAP1 ADARB2 ADAT3 ADCY10 ADGRF1 ADGRG1 ADGRG2 ADGRG6 ADH1A ADH1B ADH1C ADIPOQ ADM ADM2 ADRA2A ADRA2C AFF3 AGAP3 AGPAT2 AGR3 AHDC1 AHNAK AHNAK2 AJM1
AJUBA AKAP1 AKNA ALDH3B1 ALDH3B2 ALOXE3 ALS2CL AMIGO2 AMZ1 ANGPT1 ANGPTL4 ANK3 ANKFN1 ANKRD1 ANKRD13B ANKRD2 ANKRD22 ANKRD34A ANKRD35 ANO2 ANXA11 ANXA3 ANXA9 AOPEP APOBR
AR ARC AREG ARFGEF3 ARHGAP23 ARHGAP27 ARHGAP29 ARHGAP30 ARHGAP35 ARHGAP40 ARHGAP8 ARHGDIB ARHGEF10L ARHGEF16 ARHGEF19 ARHGEF2 ARHGEF37 ARHGEF38 ARID3A ARID3C ARID5B ARPC1B ARRB1 ARRDC1 ARSG
ARSJ ART4 ARTN ARVCF ASAP3 ASCL2 ASS1 ATF3 ATG9B ATP10B ATP6V0A4 ATP8B1 ATP8B3 ATXN1 AUTS2 B3GNT3 B3GNT9 B4GALT1 BACH2 BAG1 BAG3 BAHCC1 BAHD1 BAIAP2 BAIAP2L1
BAMBI BANK1 BATF BBC3 BCAR3 BCAS1 BCHE BCL2L1 BCL3 BCL6 BCL9L BCOR BDKRB2 BFSP2 BHLHE40 BHLHE41 BIN1 BIN2 BLK BLNK BLVRB BMF BMP4 BMPER BMPR1B
BNIPL BOD1 BOD1L2 BOK BTG1 BTG2 C1QTNF6 C2CD2 C2CD2L C2CD4C C5AR2 CA12 CA8 CAB39L CABLES1 CACFD1 CACNA1H CACNA1I CACNB1 CACNB3 CACNB4 CACNG4 CALCR CAMK2N1 CAMKK1
CAMSAP3 CANT1 CAPN5 CARD10 CARD14 CARD19 CARD9 CARNS1 CASP7 CASQ2 CASR CASTOR1 CASZ1 CBARP CBFA2T3 CBLC CBLN2 CBX2 CBX4 CCDC102A CCDC120 CCDC125 CCDC154 CCDC177 CCDC200
CCDC57 CCDC85A CCDC85C CCDC9 CCDC9B CCL28 CCM2L CCN1 CCN2 CCND1 CCNG2 CCNO CCR7 CD22 CD24 CD37 CD55 CD82 CDC42EP1 CDC42EP4 CDC42SE1 CDH10 CDH13 CDH3 CDK18
CDKN1A CDR2L CDV3 CDYL2 CEBPA CEBPB CECR2 CERK CFAP45 CFAP52 CFAP73 CFHR3 CFHR4 CGN CHD4 CHKA CHRM1 CHRNA3 CHST1 CHST15 CIB2 CISD3 CISH CITED2 CITED4
CKB CLCF1 CLDN1 CLDN3 CLDN4 CLDN8 CLEC3A CLIC1 CLIC3 CLMN CLN3 CLN8 CLUH CMBL CMTM7 CMTM8 CNN2 CNN3 CNOT12 COBL COL1A1 COL27A1 COL2A1 COMT COMTD1
CORO2A COXFA4L2 CPT1A CPTP CR2 CRABP2 CRACDL CRACR2B CREB3L4 CRIP2 CRISPLD2 CRYBG1 CRYBG2 CSRNP1 CTBP2 CTDSP1 CTDSP2 CTDSPL CTF1 CTXN1 CUEDC1 CXCL12 CXCR4 CXXC5 CYB561
CYBRD1 CYP1A1 CYP1B1 CYP2S1 CYS1 CYSRT1 DAB2IP DAPK2 DBN1 DBNDD1 DBP DCP2 DCPH1 DCST1 DDAH2 DDIT4 DDR1 DEF6 DEGS2 DENND2D DENND3 DEPTOR DGLUCY DHRS3 DIPK1A
DKK1 DLG2 DLG3 DLG4 DLL1 DLX1 DLX3 DMPK DNAAF8 DNAI1 DNAJC17 DNAJC22 DOK7 DOP1B DPPA2 DSCAM DSP DTX1 DUSP1 DUSP16 DUSP4 DUSP5 DUSP6 DUSP8 EBF4
EBPL ECI1 EDARADD EDN1 EDN2 EEIG1 EFEMP1 EFHD1 EFNA1 EFNA3 EFNA4 EFNA5 EFS EGLN2 EGLN3 EGR3 EHD1 EHD4 EHF EIF5A EIF5AL1 ELF3 ELF5 ELL3 ELOVL1
EML3 EMP2 ENC1 ENO1 EPAS1 EPB41L1 EPB41L4A EPGN EPHA4 EPHB3 EPHB6 EPN3 EPPK1 EPS15 EPS15L1 EPS8L1 EPS8L2 ERBB2 ERBB3 ERF ERRFI1 ESPN ESR1 ESRP1 ESRP2
ESRRA ESRRG ETHE1 ETV6 EVPL EXPH5 EXTL1 EYA2 EZR F12 F7 FAM110A FAM110C FAM167A FAM174B FAM184B FAM20C FAM89B FAS FASN FAT2 FBP1 FBXL8 FBXO32 FCGR1A
FCGR1BP FCHO1 FDFT1 FGD3 FGD5 FGF23 FGFR2 FHL2 FHOD1 FIBIN FJX1 FKBP5 FLII FLNA FLNB FLRT3 FMN1 FMNL1 FMOD FN1 FNBP1L FOS FOSL2 FOXA1 FOXD2
FOXJ1 FOXN1 FOXO6 FRAT1 FRAT2 FREM2 FRMD3 FRMD4A FSTL3 FUT2 FUT2BP FUT9 FXYD5 FZD2 FZD5 GAB1 GADD45B GADD45G GALNT10 GALNT12 GALNT7 GALNT9 GARNL3 GAS2L1 GASK1A
GASK1B GATA3 GATA4 GATA5 GCNT2 GCOM1 GCSAM GGT1 GGT2P GGT3P GGT6 GGTLC1 GGTLC2 GGTLC3 GHR GIPC1 GIPR GJA1 GLI3 GLIS2 GLUL GNAI1 GNB1L GNG11 GNMT
GOLGA7B GPD1L GPNMB GPR132 GPR157 GPR158 GPR37L1 GPR39 GPR68 GPR87 GPRC5A GPRC5C GPX4 GRAMD1A GRB10 GRB7 GREB1 GREM2 GRHL1 GRHL2 GRHL3 GRIN1 GRINA GRPR GSDMD
GSE1 GUCY1A2 H1-10 H2AJ H2BC26 H3C13 H3C14 H3C15 H3C2 HAGHL HCAR1 HDAC5 HDAC7 HDAC9 HDGF HEATR4 HEBP2 HEG1 HES1 HES2 HEY2 HID1 HILPDA HIP1R HIVEP1
HIVEP2 HIVEP3 HK1 HMG20B HMGA1 HOMEZ HOPX HOXB2 HOXB3 HOXB9 HOXC10 HOXC11 HOXC12 HOXC13 HOXC4 HPSE2 HPX HR HRAS HS3ST3B1 HSBP1L1 HSD11B2 HSD17B1 HSPA1L HSPB1
HSPB8 HSPG2 HYAL1 ICOSLG ID1 ID2 ID3 IER2 IER3 IER5 IER5L IFITM10 IFITM2 IFITM3 IGDCC3 IGF1R IGFBP4 IGFBP5 IGSF3 IGSF5 IGSF9 IKZF2 IL17RE IL1R1 IL20RA
IL3RA IL6R IMPDH1 INAFM1 INAVA INF2 INHBB INHBE INPP4B INPP5J INPPL1 IQANK1 IQCE IQCJ-SCHIP1 IRF2 IRF2BP2 IRF2BPL IRS1 IRX3 IRX5 ISYNA1 ITGA10 ITGA5 ITGAL ITGB4
ITPK1 ITPKC ITPR1 ITPRID1 ITPRIPL2 IVL JADE2 JAG2 JAK1 JAK3 JDP2 JPH1 JPH2 JUN JUNB JUND JUP KALRN KAZALD1 KCNC1 KCNC3 KCNC4 KCNF1 KCNJ11 KCNK2
KCNK5 KCNK6 KCNMA1 KCNMB2 KCNN4 KCNQ1 KCNQ4 KCNS3 KCTD1 KCTD11 KCTD15 KCTD3 KCTD6 KDM4B KDM6B KEAP1 KHNYN KIAA0040 KIAA1217 KIF12 KIF13B KIFC2 KIFC3 KISS1R KITLG
KLF10 KLF11 KLF16 KLF3 KLF4 KLF6 KLF7 KLF8 KLF9 KLHDC7A KLHDC7B KLHL13 KLHL25 KLHL38 KLK10 KMO KMT5C KNDC1 KREMEN2 KRT15 KRT18 KRT19 KRT23 KRT4 KRT7
KRT8 KRT80 KRT83 KRTAP3-1 KYNU LAD1 LAMA5 LAMB2 LARGE2 LASP1 LCN2 LCP1 LDAF1 LDB1 LDLR LDLRAD3 LDLRAD4 LENG9 LFNG LGALS8 LHX1 LHX4 LIMK2 LIN28A LINGO4
LIPH LIPM LITAF LMCD1 LMNA LMO4 LMTK3 LNPEP LNX1 LNX2 LPAR1 LPAR6 LPIN1 LRATD2 LRFN4 LRG1 LRIG1 LRIG3 LRP4 LRRC24 LRRC26 LRRC31 LRRC42 LRRC56 LRRC73
LRRC75B LRRFIP1 LRRN1 LRRN2 LRRN3 LRTOMT LSMEM1 LTBP3 LURAP1L LY6E LYNX1 LYNX1-SLURP2 LYPD3 LYPD6B LZTS2 MAB21L4 MACIR MACROD1 MAFA MAFF MAFK MAGEB6 MAGEB6B MAGI3 MAGIX
MAML3 MAMSTR MAP1B MAP3K1 MAP3K14 MAP3K6 MAP6D1 MAP7D1 MAPK11 MAPK15 MAPKAPK3 MARCKS MARVELD3 MAT2A MAZ MB MB21D2 MBOAT1 MCAM MCEE MCHR1 MCIDAS MCRIP2 MECOM MED22
METRNL METTL27 MFNG MGST1 MGST2 MICALL2 MID1 MID1IP1 MIDEAS MIDN MIEF2 MISP MISP3 MKNK2 MLLT6 MLPH MMEL1 MMP11 MMP17 MMRN2 MN1 MOB3B MPP2 MPP3 MPPED2
MPST MPZL2 MREG MROH8 MST1R MSX2 MT1X MT2A MTA3 MTUS1 MUC1 MUC16 MUCL3 MX1 MX2 MXRA8 MYADM MYB MYCL MYCLP1 MYH11 MYO10 MYO15A MYO1C MYORG
MYRFL MYZAP MZB1 N4BP3 NAB2 NACC2 NAIP NBEAL2 NCF2 NCKAP1L NCKAP5L NCMAP NCOR2 NDRG1 NDST1 NDST4 NECAB2 NECAB3 NECTIN1 NECTIN2 NECTIN4 NEDD4L NEK6 NEK8 NEURL1B
NEUROD2 NFATC1 NFATC4 NFE2 NFIA NFIB NFIC NFIX NHERF1 NHERF2 NHSL3 NIBAN2 NINJ1 NIPAL3 NIPAL4 NOD2 NOL3 NOL4 NOL4L NOTCH3 NOXA1 NPR3 NR1D1 NR1I3 NR2F1
NR2F2 NR2F6 NR4A1 NRARP NREP NRL NRM NTN4 NUAK2 NUDT4 NUDT8 NUMA1 NUMBL NUPR1 NXNL2 NXPH3 NYNRIN ODAD3 OLFM1 OLFML3 OLR1 ORAI1 OSBPL10 OSBPL5 OSGIN1
OTOR OVGP1 OVOL1 OVOL2 P2RY2 P2RY6 PACSIN2 PACSIN3 PADI3 PAFAH1B3 PAK4 PALLD PALM3 PALMD PANX2 PAQR4 PAQR7 PARD6B PATJ PATZ1 PAXX PBX1 PCDH1 PCDH7 PCED1B
PCGF2 PCP4 PCSK4 PDCD4 PDGFA PDGFB PDGFC PDZD2 PDZRN3 PER1 PER2 PERM1 PFKFB3 PFKFB4 PGAP6 PGLYRP2 PGR PGRMC2 PHACTR1 PHACTR3 PHEX PHF20 PHF23 PHLDA1 PHLDA2
PHLDA3 PHLDB1 PHLDB2 PHOSPHO2 PIAS3 PIERCE1 PIK3C2B PIK3IP1 PIK3R1 PIK3R3 PISD PITPNM1 PITX1 PKD1L2 PKIB PKP1 PKP2 PKP3 PLA2G3 PLA2G4F PLA2G6 PLAAT3 PLAAT5 PLCD3 PLCE1
PLCH1 PLEC PLEKHA6 PLEKHA7 PLEKHD1 PLEKHF1 PLEKHF2 PLEKHG5 PLEKHG6 PLEKHH3 PLEKHN1 PLEKHS1 PLK2 PLLP PLPP2 PLPP3 PLPPR3 PLSCR3 PLXNB1 PLXNB2 PLXND1 PMEPA1 PNPLA3 PNPLA7 PNRC1
POLD4 POLR2M POU2AF3 POU2F3 PPARGC1B PPFIA3 PPM1K PPP1R13L PPP1R14B PPP1R18 PPP1R3B PPP1R9B PPP3CA PPP4R4 PRAG1 PRDM11 PREX1 PRICKLE3 PRICKLE4 PRKCD PRKCE PRLR PROB1 PROCA1 PRODH
PRPH PRR15 PRR15L PRR19 PRR5 PRR7 PRRT1 PRRT1B PRSS22 PRSS27 PRSS8 PRX PSD4 PSTPIP2 PTCH1 PTGDS PTGER3 PTGER4 PTGES PTK6 PTP4A2 PTPN13 PUS10 PUSL1 PWWP2B
PXK PXN PYGM QPRT RAB11FIP4 RAB15 RAB17 RAB18 RAB20 RAB26 RAB27B RAB31 RAB37 RAB3D RAB40C RAB7B RABEP1 RAC3 RAI1 RALGPS2 RANBP3L RAP2C RAPGEF3 RAPGEFL1 RARA
RARG RASA3 RASA4 RASA4B RASAL1 RASD2 RASL11B RASSF10 RASSF3 RASSF7 RBBP8NL RBM20 RBMS2 RBPMS RCAN1 RCAN3 RCC2 RCOR2 REEP6 REM2 RERG RFX5 RGL2 RGS14 RGS16
RHBDF1 RHOB RHOBTB1 RHOC RHOH RHOV RIMS1 RIN1 RIN2 RIPK4 RIPOR1 RIPOR3 RND3 RNF144B RNF152 RNF208 RNF222 RNF223 RNF39 RNF43 ROM1 ROR2 RORC RPS6KA1 RRAS
RRS1 RTBDN RTKN RTN2 RTN4 RTN4RL1 RTN4RL2 RUNX1 RUNX1T1 RUNX2 RUSC1 RXRA S100A10 S100A11 S100A16 S100A9 S1PR5 SACK1A SACK1H SAMD10 SAMD11 SAMD4A SAP25 SAPCD2 SASH1
SATB1 SBNO2 SCARA3 SCD SCGB3A1 SCN1B SCNN1A SDC1 SDC4 SEC14L2 SELENBP1 SEMA3C SEMA3F SEMA6A SEMA7A SERINC2 SERPINA6 SERTAD1 SERTAD3 SERTAD4 SETBP1 SFN SH2D4A SH3BP1 SH3BP4
SH3GLB2 SH3RF1 SH3RF2 SH3TC2 SHANK2 SHB SHC1 SHISA2 SHISA9 SHOC2 SHROOM2 SHROOM4 SIAH2 SIDT1 SIGIRR SIPA1 SIRPA SIX5 SLC10A3 SLC11A2 SLC15A3 SLC16A3 SLC16A5 SLC16A6 SLC1A2
SLC1A5 SLC22A23 SLC22A4 SLC22A5 SLC25A18 SLC25A29 SLC25A48 SLC27A1 SLC27A5 SLC29A1 SLC29A2 SLC2A10 SLC2A4 SLC2A6 SLC35A1 SLC35D4 SLC37A1 SLC39A4 SLC39A5 SLC3A2 SLC40A1 SLC43A1 SLC44A2 SLC48A1 SLC49A3
SLC52A3 SLC5A6 SLC61A1 SLC67A1 SLC6A4 SLC6A6 SLC6A9 SLC7A5 SLC7A8 SLC9A1 SLC9A2 SMAD6 SMAD7 SMAGP SMARCD2 SMIM1 SMIM5 SNAPC2 SNCG SOCS2 SOCS3 SOD3 SORBS2 SOX12 SOX13
SOX2 SOX4 SOX9 SP6 SPACA6 SPACDR SPATA13 SPATA24 SPATA2L SPDEF SPINT1 SPNS2 SPOCD1 SPRY1 SPTBN2 SPTLC2 SPTLC3 SPTSSB SQOR SQSTM1 SRARP SRCIN1 SREBF1 SRGAP3 SRMS
SRXN1 SSBP4 SSH3 SSNA1 SSTR2 ST3GAL1 ST3GAL4 ST6GAL1 ST6GALNAC2 ST8SIA6 STARD10 STARD13 STARD4 STAT6 STC1 STC2 STEAP3 STMND1 STON1 STON1-GTF2A1L STUM STX3 SULF1 SULT1B1 SULT2B1
SUSD3 SVIL SYBU SYCP2 SYNC SYNGAP1 SYNGR2 SYNJ2 SYNPO SYT12 SYT17 SYTL1 SYTL3 TACC2 TACSTD2 TAGLN2 TBC1D30 TBC1D4 TBL1X TBL1XR1 TBL1Y TBX1 TBXA2R TC2N TCAF2
TCAF2C TCEA3 TCF4 TCF7L1 TCF7L2 TEAD2 TEAD3 TEAD4 TEDC1 TENM2 TENM3 TENT5B TENT5C TERT TESK1 TESK2 TESMIN TFAP2A TFAP2B TFAP2C TFAP4 TFEB TGFB2 TGFB3 TGFBR1
TGIF2 THBS1 THEM5 THRA THRB THRSP TIPE1 TJP2 TJP3 TLCD1 TLE1 TLE2 TLE3 TLE5 TLE6 TM4SF1 TMC5 TMC6 TMC8 TMEM102 TMEM106A TMEM121 TMEM131L TMEM132A TMEM134
TMEM135 TMEM139 TMEM150A TMEM164 TMEM184A TMEM205 TMEM210 TMEM229B TMEM238 TMEM265 TMEM268 TMEM37 TMEM40 TMEM45B TMEM52B TMEM63A TMEM86A TMEM92 TMPRSS13 TMPRSS2 TMPRSS3 TMSB4X TMTC1 TMTC2 TMUB1
TNFAIP2 TNFRSF12A TNFRSF1A TNFRSF25 TNFSF10 TNFSF13 TNFSF15 TNIK TNK1 TNK2 TNNC1 TNNI1 TNNI2 TNRC18 TNS1 TNS2 TNS3 TNS4 TOB1 TOMT TP53INP2 TP63 TPBG TPD52L1 TPO
TPRG1 TPRN TPSG1 TRAF4 TRAM2 TRERF1 TRIB1 TRIB3 TRIL TRIM17 TRIM29 TRIM3 TRIM46 TRIM47 TRIM6 TRIM62 TRIM8 TRIP10 TRMT9B TRPC6 TRPM2 TRPM4 TRPM8 TRPS1 TRPV6
TSC22D1 TSC22D3 TSKU TSPAN12 TSPAN15 TSPAN4 TSPAN9 TTC39A TTC39B TTC6 TTYH1 TULP1 TXLNB TYMP TYRP1 UAP1L1 UBE2G1 UBL3 UBL4A UBTD1 UGCG ULBP1 ULBP2 ULBP3 UNC13D
UNC5A UNC5B UPK3B UQCC5 USP2 USP43 UST VAMP5 VASN VASP VAV1 VAV3 VCAN VDR VEGFB VEPH1 VEZF1 VIPR1 VPS37C VSIG10L VTCN1 VWA1 VXN WEE1 WFIKKN1
WFIKKN2 WIPI1 WNK2 WNT4 WNT7B WNT9A WT1 WWC1 XBP1 XKRX YBX2 YPEL3 ZBTB32 ZBTB4 ZBTB40 ZBTB42 ZBTB7A ZBTB7B ZC3H12A ZFHX3 ZFP36 ZFP36L1 ZFP36L2 ZFPM1 ZFPM2
ZG16B ZHX2 ZMIZ1 ZNF296 ZNF385A ZNF395 ZNF444 ZNF467 ZNF469 ZNF488 ZNF503 ZNF532 ZNF575 ZNF608 ZNF703 ZNF704 ZNF750 ZNFX1 ZNRF1
